Organism: Homo sapiens
Source: Enrichr library Rummagene transcription factors
Set type: gene sets mined from supplementary tables of open-access papers
Resource: https://rummagene.com/

Genes (258):
ACTB, ADI1, ALCAM, AMDHD2, ANGPTL6, ANKS3, APBB3, APC, ARF4, ASPH, ATAD3A, ATAD3B, ATAD3C, ATP5F1D, B9D1, BAHCC1, BAX, BHLHE41, BIRC6, BLOC1S3, BNIP3, BORCS6, BSG, CA11, CASC3,
CBFA2T2, CBS, CCDC85B, CCDC86, CDK4, CDKN2D, CENPU, CFAP157, CFAP97, CIART, CIPC, CLEC11A, CRTC1, CRY1, CRY2, CUL9, CWH43, DAZAP1, DBF4, DBP, DCPH1, DDB1, DDI2, DEFB115, DHDDS,
DIP2A, DNAJC16, DRAP1, DUSP8, DYSF, ECSIT, EEF1AKMT1, EGLN2, EIF3K, ENTPD6, ERLIN1, ERLIN2, ERMARD, ERP29, EXOC8, EXOSC2, EXOSC5, FAM13A, FAM174C, FAM76A, FBRS, FIBP, FLRT1, FLYWCH1, FNIP1,
FOXRED2, FRMD8, FRMD8P1, GCDH, GCLC, GET4, GNB1L, GPI, GPR146, GPSM3, GRB2, GTF2A1, GTF3A, GTPBP1, GZF1, HEMK2, HEXIM2, HLF, HMGCR, HMGN2, HNRNPL, HNRNPU, HSF1, HSF2, HSPH1,
IFT38, IFT54, IGSF8, ILF3, INSR, IRF2BPL, IRF3, IRF4, IRGQ, ISCU, ISOC2, ITPR2, JUNB, KDM4B, KDM6B, KHDRBS1, KHK, KIFC1, KLF15, KLHDC10, KLHDC4, LDB1, LDLR, LIN54, LONP1,
LRFN3, LRFN4, LRRC27, MAP2K7, MAPK6, MAPT, MAX, MBD6, MED26, MEIS2, MNT, MRPL45, MRPS23, MSL1, MTRR, NAPA, NDUFV2, NDUFV3, NPEPPS, NPM1, NR1D1, NR1D2, NRAS, OCIAD1, OSGIN1,
OXNAD1, P4HB, PAICS, PAPSS1, PARN, PC, PDCD4, PER1, PER2, PER3, PES1, PHF12, PHF23, PIK3IP1, PIP4P1, PLCG1, POLA2, POLI, POLR3G, POLR3H, POP7, POU3F1, PPA1, PPFIA4, PPP1R10,
PPP2CA, PPP2R2D, PPP6R1, PRMT2, PRPF3, PRRG2, PSMC4, PTBP1, PTMA, RABEP1, RAD52, RALGDS, RANBP3, RBSN, RFESD, RFX2, RGR, RNF14, RNFT2, RNH1, RPN1, RRP9, RSBN1, RSL1D1, SAFB2,
SCAF11, SCAP, SEC31A, SELENOS, SENP3, SERTAD2, SH3GL1, SH3YL1, SIAH2, SKI, SLC25A39, SLC30A1, SLC39A13, SMARCA4, SMG9, SNRPE, SPEN, SPHK2, SPRY3, SPTBN4, SRCAP, SRGAP3, SRRM1, SSPN, STAG1,
STAT1, STX12, STX4, SUMO2, SURF6, SYNRG, TAX1BP3, TEDC1, TEF, THRA, TIMM22, TIPARP, TOB2, TOMM20, TRAPPC6A, TRMT61A, TRPC4AP, TSLIG3A, TTLL4, TXNIP, USP36, USPL1, VAMP3, WIPI2, XPO1,
XPO5, XRCC5, YIF1B, YJU2B, ZBTB25, ZNF395, ZNF706, ZNF771

Gene set: PMC5749161-supp Gad.305813.117 Supplemental Table S1.xlsx-CLOCK ChIP database-Supplemental Table S1 ChIP Seq Database And Gene Set Intersections CLOCK
Study: PMC5749161
